Disease: mouth disease
Species: Homo sapiens
Database: Rat Genome Database disease ontology annotations
Description: A gastrointestinal system disease that is located in the mouth.
Identifier: DOID:403
Synonyms: mouth diseases
Parent terms: is a sensory system disease; is a gastrointestinal system disease; is a Stomatognathic Diseases
Child terms with annotated genes: oral cavity carcinoma in situ (1); dental radicular dysplasia (1); mucositis (18); salivary gland disease (190); tooth disease (235); tongue disease (128); Behcet's disease (77); oral candidiasis (8); facial nerve disease (71); facial hemiatrophy (4); periodontal disease (215); oral submucous fibrosis (22); Mouth Abnormalities (306); Oral Lichen Planus (18); Oral Ulcer (7); Hemifacial Spasm (1); Oral Manifestations (1); Edentulous Mouth (1); Mouth Neoplasms (269); lip disease (353); stomatitis (70); oral mucosa leukoplakia (18)
Further genes annotated only to more specific terms: 1146
Evidence codes: EXP inferred from experiment; ISO sequence orthology

Genes annotated directly (14):
- S100A12 (S100 calcium binding protein A12): EXP from CTD PMID:17682004
- DDIT4 (DNA damage inducible transcript 4): EXP from CTD PMID:17682004
- CRP (C-reactive protein): ISO PMID:21625744
- FGFR1 (fibroblast growth factor receptor 1): treatment, ISO PMID:14699553
- CYP26B1 (cytochrome P450 family 26 subfamily B member 1): EXP from CTD PMID:17682004
- BRCA1 (BRCA1 DNA repair associated): EXP from CTD PMID:17682004
- DNAJA1 (DnaJ heat shock protein family (Hsp40) member A1): EXP from CTD PMID:17682004
- GDF15 (growth differentiation factor 15): EXP from CTD PMID:17682004
- GSS (glutathione synthetase): EXP from CTD PMID:17682004
- FANCG (FA complementation group G): EXP from CTD PMID:17682004
- CHAF1A (chromatin assembly factor 1 subunit A): EXP from CTD PMID:17682004
- CHAF1B (chromatin assembly factor 1 subunit B): EXP from CTD PMID:17682004
- HSPA14 (heat shock protein family A (Hsp70) member 14): EXP from CTD PMID:17682004
- PTGS2 (prostaglandin-endoperoxide synthase 2): EXP from CTD PMID:17682004
